# Stolerman neurodevelopmental syndrome

Organism: Rattus norvegicus
Source: Rat Genome Database disease ontology annotations
Evidence codes: ISO sequence orthology

A syndrome that is characterized by developmental delay, often with motor and speech delay, mildly impaired intellectual development (in most patients), learning difficulties, and behavioral abnormalities, including autism spectrum disorder and that has material basis in heterozygous mutation in the KDM6B gene on chromosome 17p13.

Genes annotated directly (2):
- Kdm6b (lysine demethylase 6B): ISO from OMIM; ISO from ClinVar PMID:25741868
- Camta1 (calmodulin binding transcription activator 1): ISO from ClinVar PMID:25741868

Identifier: DOID:0081443
Synonyms: KDM6B-RELATED CONDITION; KDM6B-RELATED DISORDERS; NEDCFSA; NEDSST; Neurodevelopmental Disorder with Coarse Facies and Mild Distal Skeletal Abnormalities
Parent terms: is a syndrome; is a Facies; is a Neurodevelopmental Disorders; is a Musculoskeletal Abnormalities
